interkinetic nuclear migration
Xenopus tropicalis, Gene Ontology annotations

The movement of the nucleus of the ventricular zone cell between the apical and the basal zone surfaces. Mitosis occurs when the nucleus is near the apical surface, that is, the lumen of the ventricle.

Identifier: GO:0022027
Parent terms: is a nuclear migration; part of cell proliferation in forebrain
Aspect: biological process
Evidence codes: IBA biological aspect of ancestor

Genes annotated directly (1):
- cep120 (centrosomal protein 120kDa): involved in, IBA
